Organism: Mus musculus
Source: Enrichr library Azimuth 2023
Set type: marker genes of a cell type
Resource: https://azimuth.hubmapconsortium.org/

Genes (9):
- Fat3 (FAT atypical cadherin 3)
- Galntl6 (UDP-N-acetyl-alpha-D-galactosamine:polypeptide N-acetylgalactosaminyltransferase-like 6)
- Gas7 (growth arrest specific 7)
- Grin3a (glutamate receptor ionotropic, NMDA3A)
- Kcnb2 (potassium voltage gated channel, Shab-related subfamily, member 2)
- Myh8 (myosin, heavy polypeptide 8, skeletal muscle, perinatal)
- Nxph1 (neurexophilin 1)
- Pld5 (phospholipase D family member 5)
- Sst (somatostatin)

Set: Mouse Motor Cortex-cluster-Sst+ Myh8+ GABAergic Neuron 2
